Organism: Arabidopsis thaliana
Source: Gene Ontology annotations
Aspect: cellular component
Evidence codes: IBA biological aspect of ancestor; IEA electronic annotation

Genes annotated directly (4):
- ICU2 (DNA-directed DNA polymerase): part of, IBA
- POLA3 (DNA primase POLA3): part of, IBA; IEA
- POLA2: part of, IBA
- EMB2813 (DNA primase, large subunit family): part of, IBA; IEA

GO term: alpha DNA polymerase:primase complex
A complex of four polypeptides, comprising large and small DNA polymerase alpha subunits and two primase subunits, which are capable of catalyzing the synthesis of an RNA primer on the lagging strand of replicating DNA and the subsequent synthesis of a small stretch of DNA. The smaller of the two primase subunits alone can catalyze oligoribonucleotide synthesis.
Identifier: GO:0005658
Synonyms: DNA polymerase alpha:primase complex; heterotetrameric polymerase alpha holoenzyme
Parent terms: is a DNA polymerase complex; is a nuclear DNA-directed RNA polymerase complex; part of nuclear replisome
